Organism: Homo sapiens
Source: ChEA3, ARCHS4 co-expression library
Content: the 300 genes whose expression follows the factor's most closely across public RNA-seq samples

Co-expressed genes (300):
ZNF91, ZNF793, ZBTB8B, PCDHA4, TUBA1A, ZNF850, ZNF891, ZNF713, ZBTB8A, MINK1, NUCB1, ZNF554, SENP7, NREP, SOX11, FGF13, BTF3L4, FAM221A, RAB1B, INA, PPP6R1, SDF4, ZNF382, ZNF8, GNB2,
CHMP4B, TMEM259, U2AF2, KIDINS220, CLASP2, ZNF529, WNK3, MAGI2, SZRD1, MLLT11, LINC02210, WDR1, UPF1, TMEM182, ZNF431, RUFY3, ZNF506, ZNF626, RAB5C, PRKCSH, CSNK1G2, MGAT4B, NMNAT1, MARCHF6, FZD3,
ORC4, SSBP2, SANBR, CRMP1, ANXA11, ATXN7L3, MOGS, CAPNS1, CA5A, FNBP1L, GSTA4, MAP2, GPR137C, ZNF273, INF2, ARHGDIA, ZNF556, KLHL7, TSLIG3C, DRAXIN, GDAP1, PACRGL, ABI2, CAPZB, TUBB2B,
KIR3DX1, GANAB, TCF23, PFN1, FAM227A, KPNA5, PPP1R12C, TAGLN2, PKIA, HCAR1, ZBTB7B, MGAT4C, GTF2IRD2, RNFT2, P4HB, ISY1-RAB43, PCDHGA8, LRRC49, ZNF674, TTC3, ZFP14, GRINA, PGAP6, TMEM266, SCN3A,
CCDC90B, ZNF264, DPYSL5, ATAT1, MPV17L, ZNF665, OLA1P3, ZNF738, OAZ1, WSB1, ZNF774, GTF2H2, RO60, XKR4, DNM2, APH1A, FBRS, GNAI2, SBNO2, PPP1R9B, AGO3, FSIP2, OR7E94P, MYH9, MCF2L2,
OGFR, ASB3, RUFY2, ZNF677, PGAP1, LYRM7, AP4S1, ZNF829, SCAI, ZYX, LRRC59, HDGF, PTGR2, TFE3, IRGQ, INPPL1, TRMT9B, INTU, RPS6KA4, TPD52L2, IZUMO2, CCDC122, TMEM212, TLN1, TRAF7,
NELFB, PRPF19, CCNB3P1, GNG2, MBD5, AKAP9, IFT81, TMED9, ERF, TKT, BSG, IFT38, EFHD2, ELF4, FER, CTDNEP1, ZNF667, LASP1, TAS2R4, LHFPL5, ZNF765, KLF16, PYGO1, ACBD7, ST8SIA2,
ODF2L, TLE5, PBX2, PXN, SART1, SHPRH, ZNF445, ZKSCAN3, GRK2, ZNF154, PPP5D1P, CSRNP3, ZNF716, RPAP2, STAT6, NR2E3, S100A11, SNRNP70, ASTN2, ZNF253, SLC35E3, ACTN4, HTN1, NPFFR1, ZNF605,
HSDL1, TMEM105, CEP170, MORN4, RAB35, FLII, SLC4A8, RPS6KA5, ZNF292, CAPN1, RPAIN, PLEKHM2, ZNF100, CXADR, GEMIN6, MRPL42, EIF5A, NOS1, KLHL9, ZNF419, TMEM192, TIGD1, ZNF598, PNPLA6, VASP,
INO80E, TMEM169, HECW1, ZNF708, ZNF566, MIPOL1, PSPN, ZNF254, ZDHHC15, GSDMA, ZNF483, STMN1, RHBG, WDPCP, BTF3P11, ZNF320, TSPY15P, FAM161A, RER1, ZNF865, PACSIN2, ZC2HC1A, DAND5, ZNF527, SCAF1,
CDH7, INTS1, DCAF15, ATP1A4, TGFB1, FBXL20, FURIN, PDCD6IPP2, UBE2Q2P2, ADGRD2, VARS1, SFT2D2, HDAC1, CORO1B, PPP1R9A, PRRC2A, GTF2IP7, TAOK1, SLC4A2, REXO1, ZNF726, KIAA0408, TRIM73, PCDHGA6, MTND4P30,
BAG6, EEF1D, ZNF124, SPATA6L, MYEF2, MSN, NACC1, ANAPC2, ZNF383, ADGRL3, ARAP1, NOVA1, PCDHA9, PCNX3, CYBA, TLCD2, TULP4, TMEM214, PPP2R3A, ARPC1B, LRP10, CARM1, USP49, MAPK10, RPP14

Transcription factor: ZNF772 (zinc finger protein 772)
